Relations of Homo sapiens ABHD18 in MSigDB transcription factor motif sets, through Pathway Commons

ABHD18 has its expression controlled by NRF1.